# MLX (MAX dimerization protein MLX) (part 2 of 2)

Organism: Homo sapiens
Source: GTRD 20.06
Method: at least one ChIP-seq meta-cluster of the factor in the promoter, -1000 to +100 bp from the transcription start site

Bound genes, continued:
TBC1D13, ZSWIM7, ENSG00000228327, RABGGTA, ENSG00000238290, ENSG00000258311, HSPA2, RHBDF1, PGS1, SLC9A5, DCAF5, FZD9, ACIN1, WSB1, EXOSC5, SUMO1, SNRPD3, SOD2, PRKCI, TCIM, PIK3R1, ZNF350, PLEKHA8, MIR3649, NCOA5,
PLEKHF1, MAPK3, LYZ, MCRIP1, DVL1, SNHG11, PPP1R15B, SLC38A12, RRP36, CSK, EXTL1, SSUH2, MAPK1IP1L, MYO18A, CCNC, CYP4F12, STAT3, ACY1, ATP6V0E1, GAS2, ZNF843, F8, S100A16, PNPLA8, TRIP4,
DNAJB11, NLE1, SPCS3, LITATS1, ENSG00000264300, CFDP1, PLIN2, COLEC11, DGKG, TTC6, KRCC1, PSMG3, MLLT1, MYO1C, FGFR3P6, APOL1, BOLA3-DT, STAT1, PDLIM7, CNPY4, SNX24, RESP18, AC010976.1, PELI1, ENSG00000256969,
RAF1, DDC, ARL15, PPIP5K2, ENSG00000248884, PRRT1B, CXCL13, RRAGC, OPA1, ALDH1B1, C17orf100, THRAP3, AC010907.2, SDF4, ATP13A3, ENSG00000258957, PPM1N, HNRNPUL1, UNC80, CIAO1, ART4, PAXBP1, RPL23AP82, RASA1, AL139230.1,
POU2AF1, MRPL3, KCNK12, SPHK1, ZBED6, AC063962.1, DHX15, ENSG00000237436, AGK-DT, TRIM24, BUD31, ZNF367, SUV39H2, MAP2K2, FASTKD1, HID1, NOB1, EIF4EBP3, PDZK1, ZNF778, GPI, CLIC4, ESF1, ENSG00000244167, ATG4B,
WWC2, ALDH1A2, DYNLT2B, UHRF1, SMIM29, NOL12, WASHC2A, AL357033.3, WDR81, PIGU, AP001432.1, FSD1L, NUP153, MRPL55, GPAA1, FGD4, UBR4, THEM4, AL138762.1, ENSG00000278773, NEMP2, POT1, STIM1, ABCA5, PPCDC,
NEURL4, PSMF1, ACO1, STX16, DECR2, NARF-AS2, MEIS1, KAZALD1, ABCA11P, FAN1, PRPF40B, TPRG1L, H2AZ2-DT, NRIP3, KDELR2, UBOX5, GNPTG, SLC7A6OS, NKTR, TNFRSF10D, C6orf47, VAMP1, ZNF473, HUS1, TMEM39A,
SURF4, PTK7, WTIP, MAP2K1, QDPR, BCAM, TMEM79, ENSG00000230695, TCEA1, CHTF8, TBX15, AC145285.3, AFMID, METTL21A, UBE2N, AC064836.3, LINC02453, ROBO1, OXA1L, TAF6L, DRG2, COPS7B, SCNN1A, DEXI, RBM23,
EEF2K, FUCA1, NUP37, SPATA20, TIPIN, H4C5, EBNA1BP2, DDX39A, STMN3, HAL, TET1, CD22, RN7SKP92, TRMT2A, SNORD55, ARF6, NLRC5, ENSG00000245468, ANGPTL8, VPS33B-DT, PLXNB3, AIMP2, TMEM248, ENSG00000232208, FAUP4,
KANSL2, ZNF425, ZC3H12A, SYNE1, COPS4, ZNF782, FNBP1L, MRPL17, PMS2, SERTAD2, RSL1D1, PLEKHM1, RTF2, C2, ADCK5, ZWILCH, ZFP90, RITA1, LOC107984851, LINC02226, ENSG00000272663, ILF3-DT, MAPK8IP3, PELP1, AC009133.4,
TM9SF2, ST6GALNAC6, GRB7, CREBRF, TEX10, RPL18A, ENSG00000231188, ANKRD53, SEC16A, STARD9, AL358933.1, LRP2BP, KAZALD1-DT, AL160035.1, TMEM268, STIP1, ASGR1, TPMT, KAT7, GOT2, HEG1, DCAF8, PPP1R13L, LOC100505942, E2F6,
STX16-NPEPL1, FDXR, BRSK1, ARID2, AC078850.2, AC096920.1, ENSG00000225138, ENSG00000164053, SNRNP35, TMX1, RTF1, PPM1B, PGBD5, NDUFAF3, CTNS, STYXL1, PTGDR2, DDX11L10, HEXA, UTP20, B3GNT3, RFFL, MCMBP, CORO2A, ANKHD1,
LOC124904154, USP40, ANAPC13, FN3K, MLEC, COMMD4, TARS1, PPA2, TM7SF3, REPIN1, E2F1, PRDX4, LOC105370777, CDH23, ZNF217, ADO, DDX59-AS1, MRPL44, UTP6, ERP29, POLG-DT, ACKR2, ENSG00000230310, ENSG00000279584, ADAP2,
PITX3, TRAIP, METTL26, ANKRD13D, LAMTOR4, FBXL19, AC005779.2, JRKL, SNHG1, SSR1, KHSRP, DUS1L, SLC35C1, CIMIP6, CRTC1, HPS1, NKAP, KANK1, LINC02323, UTP23, ADSS1, ZNF628, AC118754.2, AC034102.3, BPTF,
ENSG00000257155, PINK1, PLD3, AKAP9, PSMC2, RAB17, AC013762.1, ENSG00000279140, ZMAT3, SEMA4C, MRPL1, LINC01547, ZNG1F, SLAIN2, PAFAH1B1, AL132711.1, GPR35, C9orf43, HNRNPLL, ENSG00000225442, BAZ2B, CYREN, SH3TC1, SNHG7, TCFL5,
ARHGEF7, PANK3, CCDC25, ATP11A, DDIT4, SLC22A4, GPX4, FBXW4, AP1AR, LRRC59, BTNL12P, SLC25A25, SLC61A1, IMPDH2, HSPBP1, CFAP57, COPS8-DT, SUPT4H1, LINC03064, UBE2V1P4, VPS28, TOMM20, ENSG00000279446, CARD10, ASPH,
SOD1, TMBIM6, ANKS4B, ZDHHC18, RASSF7, TRAP1, VPS26A, ENSG00000271853, AGMAT, ENSG00000253720, H4C12, RO60, USP34-DT, SNTB2, C1orf220, CYCS, SNORD34, ACSL6, GRK4, PSMC4, FBXO38, CFAP74, AK4, FANCA, LOH12CR2,
PUM1, PPM1H, TSPAN3, DNMBP, TAFA4, AC010761.5, UBR7, MAD1L1, DHRS1, ENSG00000260729, TK2, YWHAEP7, GLB1L, HDAC1, ENSG00000249846, SULT1C2, ZNF609, OGFR, LOC124900399, SF3A2, AC083843.2, MCU, ENSG00000253917, DCBLD1, SCGN,
MIR4515, WDR93, MC1R, VSNL1, HYCC1, RAN, H2BC18, FOXN2, RNU4-2, TMPRSS9, APMAP, PWP1, TSGA10, ANKRD29, USP54, ENSG00000231988, SNAPC3, TMPRSS6, ENSG00000279362, ENSG00000281311, PARN, NUP188, SAE1, ENSG00000213204, ZNF563,
ST3GAL2, CEP112, CENPF, NFKBIZ, MAP3K3, LOC101929609, ENSG00000234678, SEC14L1, CCDC144CP, LOC101929698, CHTOP, TJP2, ATAD2, ENSG00000270775, APOC1, PHKG2, AL589990.1, USP30, POLR2J4, DPH1, SH3KBP1, RPS6KA4, RHOJ, MIR4519, RBM34,
IBA57-DT, PRRT3-AS1, EIF4E, UAP1, ZHX1-C8orf76, ZC3H13, TDP2, FASN, UPP1, SMG1P3, NDST2, ENSG00000261220, NHLRC2, CCDC88A, FAM227B, HEXA-AS1, ENSG00000267179, SUCLG2-DT, FRG1, EME2, CHAMP1, ANKRD46, SNRPB2, AC245014.3, CLINT1,
AL157400.5, AMN, KDSR, CXCL17, ICAM3, STPG3, SETD5, ADGRA3, WDSUB1, ENSG00000228201, BCAS3, PRIM2, FCHO1, MARCHF7, AC025283.2, MFSD8, PDE4A, AFG2B, ENSG00000197670, AQP7, ANGPTL2, ENSG00000213946, GRK6, TLE3, DNAJC8,
SNAP25-AS1, ALKBH2, SMG6, SLC51B, MEA1, LOC100130612, KCTD14, EML4, ZNF487, LMAN2, LINC01426, PEX11A, SUCLA2-AS1, ASGR2, FDX2, C4BPB, MRPL12, TFDP1, BOD1, SNORA16A, B3GAT3, CAPRIN1, NPPB, DBF4, ENSG00000249673,
USP36, DST, AL445490.1, MAPRE2, TBCEL, ENKUR, GGT7, GLOD4, ENSG00000228350, SIX5, SCIRT, CTNNB1, AKT1S1, AC103724.3, VPS72, C19orf25, C4orf36, RAP2A, ZKSCAN4, CRKL, LRIG3, FOXN3, NSUN5, ZNF761, RBM14-RBM4,
IGF2R, H4C4, MPV17, EBLN3P, PYGO2, CCZ1B, RBP4, CBX5, WDR89, ENSG00000277108, TRIB1, GADD45B, DUSP7, ENSG00000253477, MAGOH, SLC38A2, TMEM144, SCFD1, PDE4C, MCM7, ENSG00000283352, MRM1, ZNF891, SUN3, AL157813.1,
ENSG00000233396, GLUD1, KLLN, CHD6, ERCC6L2, IL34, KGD4, CHKB-CPT1B, PRKD3, MLX, ACAP2, CATSPERG, THAP8, ANO6, GCC2-AS1, GPR160, TSNAX, MAPK8IP2, TOR1A, MATCAP2, AC009812.1, SNHG5, FMNL3, CENPA, AUTS2,
ENSG00000258384, FREM1, FAM8A1, GNPDA2, IRF2-DT, CEP83-DT, HCG27, LOC105369167, B3GALT6, MIX23, TMEM127, GPCPD1, AC114271.1, HLTF, E2F3, ZDHHC8, NELFB, ARG1, LOC124903567, RPS11, DCLRE1B, SLC2A4RG, SERPINE1, AC116025.2, TRIM74,
RAB18, PCGF5, AC068831.6, DCUN1D5, ALG11, KAT6A, SLC35H1, ALDOC, AFF4-DT, AC091271.1, RTL10, RC3H1, LMF1, HNRNPH2, SNX8, FAM3B, ABT1, MIR191, SNX12, RCC1, GZF1, SGMS1, EXOSC6, SULT1A1, TRA2B,
ENSG00000260927, UGGT2, FUBP3, TDRD3, TUBGCP3, BHLHE40-AS1, AMDHD2, USP47, EXOSC9, ZHX1, MAX, DNPEP, NBPF11, SMIM30, PCGF2, WDR90, ARHGEF16, GHRL, ETNK2, PTBP1, PCBP1-AS1, CEP290, RBBP6, TXNDC17, TM4SF19-AS1,
LRRC37B, VIRMA, CLCN7, SGF29, SMG8, SASH1, WFDC3, RNASEH1, AC027601.3, DHPS, RNVU1-14, EPB41L4B, AC245014.1, ENSG00000280671, CHM, ABCA15P, OTUB1, PRPF6, PSME4, LIME1, PDHB, DDX49, USP14, TMEM141, PYROXD2,
TAOK2, HSD17B7P2, WDR74, TASOR2, HAPSTR1, CATSPERB, AC097639.1, WDR11, PHKB, RCC1L, PRRC2C, KLF16, RNF122, ENSG00000273084, RIC8B, AC111149.2, SNORD48, ACTR1A, ENSG00000217801, SHFL, ZNF529-AS1, TMX3, CRNKL1, AL139384.2, LIN52,
AP005137.2, TRIM69, HSPA2-AS1, GTPBP6, PTRHD1, SMARCD2, TEX14BP, COMMD6, NUP214, ATF6-DT, AGO2, LINC02482, GRAMD4, MRPL49, CASP9, ENSG00000229599, GPX1, ENSG00000226853, CARD8, AC128709.1, CCDC13-AS1, JRK, FAM86C1P, SPINK9, RNVU1-6,
KIAA1586, ERRFI1, ZCCHC4, LONP2, HCG15, ANKRD16, POLE, MRPL18, LGMN, LPAR6, CSTB, TSC2, NDUFA12, BCAS2, UBFD1, THAP12, DNAAF8, PPP4R3B, PER1, AC087521.3, AADACP1, NDUFAB1, ZDHHC16, PRDX3, CCPG1,
SECTM1, KATNA1, CNIH3, ENSG00000279775, KDM5B, TMEM101, HERPUD1, CNIH2, YWHAG, TMEM14C, UTP25, PWWP3A, DFFA, DEPP1, ENSG00000259347, THAP2, CFAP20, FGA, SHPK, DGAT2, AC015912.3, ZNF497, PPA1, ENSG00000270299, SGK1,
MAGI1-IT1, KLHDC2, TRIM36, SUZ12, BHMT2, BIVM, OXA1L-DT, SNRNP40, DNAAF10, ENSG00000249572, SLC25A16, C6orf62, PDE3B, AC127002.2, GLUL, FSD1, PEX14, NUTM1, APEH, TOMM40, EAF2, TBC1D19, ENSG00000282836, SCARB1, ERCC6L2-AS1,
CPOX, CLIC1, GAA, CCNB1, SEC62, AC134349.1, BLOC1S1, SNORD118, H4C11, RPL4P6, KRT8, SRXN1, PPAT, RFX3, RNU6-927P, RAP1GAP, USP19, CD274, EVI5, SMG1, PRECSIT, UBAP2, ZNF232, FAM217B, AMACR,
RASSF1, TRIM52, FNDC3B, WDHD1, ZNRF1, BAZ1B, NSL1, TRAPPC10, SVOP, IFNGR1, TEAD4, RCBTB1, MGST2, SPAG16, LRP6, MAGEF1, RPS29, ENSG00000270316, G3BP1, RAB17-DT, TUBA1B, POLA2, LINC01843, NDUFV2-AS1, GTF3C2,
MRPL36, RAB43, G3BP2, ENSG00000232104, RNF126, OMA1, MKRN1, STK11IP, DNAAF5, IL7, PFN1, TTC19, CSTF3, CNNM4, FARSA, ATP5MC3, ZNF10, ADH5, TMEM116, ZDHHC12, KCNB1, ENSG00000260735, VN1R103P, ENSG00000279799, PDZD7,
ENSG00000215154, NOMO3, LZTFL1, PAFAH2, MAK16, ENSG00000255045, RPLP2, ENSG00000203497, OCIAD1, SNORA50C, EEFSEC, ZNF417, FRMD8, AC015936.2, MAP3K9, ZNF565, RFC5, HNF1A-AS1, ENO1, CRK, POLR1H, CYRIB, KHK, XBP1, ENSG00000260156,
STXBP1, PCLAF, ZNF286A, CDC42EP4, INSIG2, IQCH-AS1, KIAA1958, TTLL4, AL513320.1, TMEM44, PPFIBP2, EDC4, DMTF1-AS1, ECI1, NR4A1, HHATL-AS1, AKAP1-DT, NVL, LUC7L, WIPI1, MRPL46, G6PC1, HS3ST2, COQ8A, AL583722.2,
XPNPEP3, DHX9, CDKN2AIP, NRDE2, ENSG00000256861, GSPT1, AIFM2, ADK, USP35, TRPV3, AC132872.1, ENSG00000252211, RPL21P42, IL17RB, BRD3OS, AC012506.2, SERGEF, ENSG00000267656, TMEM161B-DT, TSFM, ACSS2, FUT5, ENSG00000267598, IFFO1, GTPBP3,
ACSL6-AS1, EXOSC3, A2M, CCDC97, METTL8, OXSM, ENSG00000255968, JPX, RNA5SP429, ENSG00000279227, TCF12, HRAS, HNRNPAB, ZNF461, WRNIP1, ZNRD2, OTUD1, KIF23-AS1, C1QTNF6, H2AZ1, APEX1, ZNF48, FAU, ZNF280C, CALR,
CCN2, STX18-AS1, KIF2A, ARRDC4, PLSCR3, ENSG00000250244, NR1H3, DBI, CISD2, MOV10, VPS13A-AS1, IER2, Z93930.2, AC022146.2, RELL1, MIER2, PON3, H4C3, ORM1, PDE8A, CCL20, PSMD8, PCK1, FKBP9, PRKG1-AS1,
GNS, GREB1, ROGDI, AL360270.3, TOB2, CARD19, RMRP, DNAH11, FDX1, RAB42, HMGB3P22, RAB3GAP2, UTP11, ESRP2, WNK4, ZBTB4, MIR4470, AC105137.2, CHLSN, TMEM18-DT, ENC1, ANKRD65, PBK, ENSG00000272459, ENSG00000276805,
SLC9A3-OT1, R3HDM2-DT, AC004233.1, LSM10, ALG10, ENSG00000265758, TMEM179, PRDX6, ENSG00000260352, HMGXB3, FLCN, FBXL2, SEPTIN7P9, NSMCE2, ARPC3, TKT, GRM2, ENSG00000267676, RPRD1A, PEX11G, GTF3C3, PLCXD2, YPEL1, POLN, ATP5MC2,
SGTA, TMEM37, TRAPPC14, MST1, ARSG, VPS37B, C2CD2, TGM2, ENSG00000214900, UQCC4, VPS25, FANCD2, PLBD2, TRIM47, KAT8, CD99, SKA1, CCDC126, CIRSR, IGFBP1, AC015795.1, HPS3, DYNLT4, STEEP1, MESD,
NOCT, TCP1, HLF, PTPRH, DGAT2-DT, BIRC2, PDK4, ENSG00000225975, PRADC1, APOC2, PDAP1, SMURF2, RNF4, ENSG00000236751, TZMP1, ZNRF3, WASHC2FP, GCKR, BCL7B, FABP1, C12orf57, USP9X, FNDC3A, DNAJB12, ODC1,
CEP131, RN7SL736P, OSBP2, CLN3, PLXND1, ZKSCAN3, TCHP, DPF2, CMIP, DUSP9, AGPAT3, ENSG00000223635, P2RX6, GPR146, CCDC57, NDUFA10, GNAL, TMF1, RAD54L, CCNG2, BCKDK, ENSG00000263212, AHCYL2, CROCCP4, METTL23,
BTAF1, ARID1A, ZNG1A, MYEOV, FAM151B-DT, GTPBP4, PLEKHA7, SLC6A12, THAP4, SRRM1, TMCC1, CWC25, GABARAPL1, TBC1D5, ENSG00000151327, UTP3, KLHL12, MIR7-3, RPS9, SYNCRIP, GIT1, DCAF11, FRG1-DT, ENSG00000234350, ZNF398,
PTPN11, CIAO3, PELP1-DT, POGLUT2, LINC01409, SMAD7, LOC124904686, PGAM5, POFUT4, TRAPPC8, VTN, ELF3, GFPT1, CHDH, GTF2A1-AS1, STK35, PDF, ANKS3, CYB5A, ZBTB45, TRIM29, PNPLA6, DGKD, ZC3H7B, AC106028.2,
YKT6, TTC4, PURA, BORCS5, LINC02980, LINC02481, AFF1, MIXL1, POLR3C, ZFP37, UQCRC1, DHDDS, CKLF, C19orf12, CHKB-DT, ZNF706, HNRNPA1, SMPDL3A, ANKRD17, ZFYVE27, MICB, NFX1, SIPA1, SLC35B2, GPR17,
USP42, ATP6V1A, STX2, BORCS7, SERF2, SART1, CCDC192, GUF1, AC027801.1, MTMR12, ENSG00000272502, RNVU1-19, RMND1, SKP2, GPX3, ABCA17P, VPS33B, MOB4, RPS8, AC016405.2, SMG7, RALGAPA1, ALYREF, PTDSS2, ECE1,
C1orf35, IDH3B, FAM186A, HIPK1, ENSG00000269303, RPSAP31, AC090229.1, AGPS, ANKRD34A, FCHO2, WASHC2C, PCGF3-AS1, AGXT, MIR3131, PLD6, EPB41, MTIF2, PIGT, ZNF620, ENSG00000260170, LINC02897, PES1, ENSG00000273299, ARFGEF2, MIR6771,
EIF3E, RABL2B, SPATA13, BZW1-AS1, MAP1LC3B, ENSG00000181222, RWDD2B, NTHL1, TMEM167B, SEC11C, AC025048.1, AQR, ENSG00000248925, YAF2, ANAPC5, LINC02851, ENSG00000229582, ZNF101, MRPL14, AL645608.8, ARID5B, KIAA2013, CLK1, ZBTB38, CLOCK,
CAB39, PKD1, SUN2, ENSG00000272888, EGLN2, VRTN, TNRC18, B4GALT7, ENSG00000228782, ENSG00000263809, RND1, GLYR1, VAPB, FRG1CP, OPLAH, NRL, SMG5, TPCN2, ZNF507, CCDC88B, TMED7, SH3GL1, BCAS4, ZSCAN9, NBAS,
MAD2L1BP, MADCAM1, SLC38A6, C2orf78, BEND6, KDM2A, RAB4A, SNORD13, CCDC82, GALNT2, DDX54, AP001496.2, SPNS1, RUVBL1, ENSG00000230952, HNRNPM, AP001160.2, KIF23, HTR1A, MGRN1, RBMXL1, PPHLN1, AC068888.2, CLK4, LFNG,
MUS81, NSD3, SLC34A1, GIN1, AP001062.2, CAPN7, HERC3, RSBN1, UGT2A3, UBE2G1, EEF1AKMT2, ARAP1, SLC12A4, AC021016.3, DBNL, EIF3G, SLC35F5, ZNF213, ENSG00000234690, WDR35, SRGAP3, ENSG00000218363, ENSG00000253320, ASB13, MX1,
PGP, SMLR1, DNAJC25, ENSG00000249967, ENSG00000254842, AC069148.1, TCIRG1, RCBTB2, QTRT1, AP5Z1, WWOX, RAPGEF1, GOLGA7, BARHL1, ENSG00000283189, ZNF639, NDUFB9, NEMP2-DT, GEMIN8, EEPD1, RNU5E-1, MBOAT4, ENSG00000228816, TAMM41, WBP4,
MAT1A, AGO1, SPATA2, FBXW8, ASCC1, HPN, AC104695.4, ADIPOR2, TCAIM, AC011450.1, ZBTB40, RCOR3, METTL2B, DIAPH1, AC009093.4, ENSG00000224157, SYNRG, ENSG00000255568, RORC, ENSG00000120709, MMP15, MIDN, SEPTIN1, NECAP2, ENSG00000282827,
KIAA0319L, C17orf75, KCTD21-AS1, ADRA1D, NAA60, PDCD6, COPS8, CHMP1B, LINC03143, SMPD1, TXNDC11, PIM1, AUNIP, ZNF341, INTS10, TIMM29, ATP6V1G1, UBASH3B, LOC105372988, SNHG21, TNRC6A, SETBP1, ABHD10, ENSG00000260914, AL158152.2,
HS1BP3-IT1, LTB4R2, ETNPPL, UBE2V2, ACOT13, SENP3, RPN1, ENSG00000260806, DRC7, LARP1B, N4BP2L1, BLM, STIM2, MAP3K14, MRPL58, ZNF805, SEPSECS, GTF3C2-AS2, SET, PSMA5, KIF13B, DCHS2, CCDC125, ENSG00000228293, ENSG00000267228,
HSF4, CENPP, NME1-NME2, GPN3, CBLL1, IL1RN, ENSG00000182621, CSNK1A1, SPON2, SAP30, ENSG00000280303, ZNF700, MGST3, NDUFV3, TNFAIP3, PDLIM2, MAP3K12, AKR1C1, BPHL, MID1IP1, BCKDHA, VIRMA-DT, SNHG17, CHPT1, NFE2L1,
DTD1, AEBP2, SETD6, FPR1, EMC8, RPS5, LINC01775, MIMS1, TMEM208, PATL1, MRPL15, AC009126.1, HOMER1, FHIP1A-DT, AC110769.2, ENSG00000273154, CIMIP2C, ANKRD20A5P, ELP1, FOXJ3, MFF, LRRC8E, MRPL20, FLAD1, ATP2B1,
NOXA1, MTERF4, ISL2, ENSG00000261553, TIMM13, C19orf47, SLC25A13, MIR193BHG, EFCAB7, MED26, MRFAP1L2, HSF2, FKBP7, BICDL1, TMEM87B, HMOX1, SEC31A, ANKRD13A, RNU7-27P, PRMT9, PPP1R3D, DNAJB2, GPR6, SPOCD1, PDS5A,
MED15, EMC1, GTF3C4, ENTPD6, DHCR7, LINC01101, LINC03011, RMDN2, AC010327.5, HACL2, HP, PSME3, AC005342.1, ENSG00000247199, AIG1, MED13, CTDSP1, ENSG00000256950, CLDN14, CCDC32, ACTL6B, POLR2I, SRC, SSNA1, NQO1-DT,
PIGG, RPH3AL, TEX264, SLC22A11, WDR11-DT, C9orf163, RRN3, JARID2, GNB2, NAAA, ENSG00000279663, SUCLG2, RBM28, LOC124900322, LDB1, RPL41, PPP1R21, SLTM, ATR, GCAT, CNOT7, FOS, FAABTP, ZNF248, STK4-DT,
CNPY2, DENND2B, DYRK1A, MIR194-2HG, TSNAX-DT, MBTPS2, EXOC6B, GATM, SH3YL1, HS3ST3B1, TBCC, TVP23B, ARL6IP1, SLC13A5, CANX, CENPM, GANC, AC091045.1, NDUFS3, BCO2, ENSG00000233492, AF129408.1, TEX30, DNAJC27-AS1, KIF16B,
SRRM3, LINC01270, ENSG00000245910, EYA3, CLTC, ENSG00000259641, MIR3196, ARMCX3, OSBPL8, NUDT9, HSD11B1-AS1, ENSG00000265257, HAGH, RPS16, LIMK2, CORO1C, LRRC58, ENSG00000274322, AC068987.2, CBX2, A1BG, MLST8, ZBTB10, LNCATV, ENSG00000272562,
ENSG00000225650, DNPH1, MAPK6-DT, HDAC2, ZNF292, BBC3, CFAP36, PTPN1, ENSG00000214646, TSSK3, CEP295, PTPRM, CENATAC, ARHGAP45, UCP2, MICA, LINC00216, ENSG00000280139, PRPF3, RBM45, AC011481.1, ZNF251, DDX10, AVPI1, F2RL1,
ENSG00000267059, ZNF415, RNU4ATAC, AC080013.5, MCRIP2, GLDC, CS, IPO13, ZC3HAV1, TRIM25, YARS1, KCNAB2, TMEM179B, ALDH6A1, TADA1, ALG1L1P, FBXO17, UFSP2, TRIM41, ZFR, SMYD4, SPCS1, CTTN, ARL5A, CDK5RAP1,
BDH1, ZBTB35, MAML2, GARNL3, ENSG00000233825, FRG1BP, MCF2L, AL132712.1, ZNF391, RALGPS1, SRSF4, TRIM50, PATL1-DT, MED28, STARD10, USE1, RNMT, PODXL2, EPS8L3, PEBP1, AAAS, HPD, ATP5F1A, AK3, GET4,
GLUD1P3, DNAJC10, ZBTB37, MSMO1, TBC1D16, VPS37D, ENSG00000224647, GTF2H3, ACSS3, TLN1, PEMT, MOB3A, RNU6-563P, ENSG00000235020, RHOG, HMOX2, PDXK, NUB1, RPS15A, ZSWIM9, DAGLB, CHURC1, MBD2, AHCYL1, SIPA1L3,
ENSG00000275674, MSH5-SAPCD1, RALY, TSC22D2, RNF123, SSTR5-AS1, MASP2, MRM3, ENSG00000274430, ENSG00000266997, REPS1, TVP23C, MFSD12, LINC02015, RPA1, GEMIN2, ASXL1, MANBAL, LOC124901355, TSPAN10, LINC00857, TMEM123, FAM86HP, TNRC6C, BSG,
MIR618, LRIG3-DT, RPL6, IL5, STX4, PET117, ENSG00000215067, ENSG00000263293, CARHSP1, BMP4, KDM3A, PRKCSH, XPC, SENP8, ITGB3BP, BROX, TIA1, TRAPPC6A, ASF1A, HNRNPF, ENSG00000280302, ENSG00000261574, ACP2, COMMD9, YBX3,
SCNN1D, FAM169A, YWHAE, PIDD1, LOC124902629, ZC3H15, M6PR, AL139099.4, ENSG00000249661, SLC6A6, HIP1, SLC35B1, HSP90AA1, PACSIN2, RNF166, SECISBP2L, LIPA, YPEL3-DT, ENSG00000256825, ENSG00000259984, ST13, PAFAH1B3, NBPF25P, GTF2IP12, NMT1,
CADPS2, HOXA4, NOC4L, MTOR, PKD1P6, ETNK1, MIR7-3HG, BUB3, PAOX, AC012313.9, MAB21L3, VDAC1, FBXW9, SNORD104, TIGD1, UNC93B1, ENSG00000188002, MLF2, TMEM51, RGS3, ZC3H12D, ID2-AS1, RPL29, HAX1, FBL,
SORL1, FBH1, SRSF11, GNL2, MAD2L2, CCDC24, ALG1, SOAT2, SULT1A2, FCF1, GORASP2, CIT, EMC3, CCDC102B, CRYZL2P-SEC16B, OBI1, HSPA8, GOLGA8A, CPSF4L, KIFC1, CENPT, FLVCR1, TEDC1, SNX17, RAB6A,
PHF20, POM121, SCN4A, ENSG00000259235, EPM2A, RN7SKP130, DIABLO, STK25, PRMT5-DT, AXIN2, AC133550.3, ZNF331, ACVR1, RAB11FIP3, NDUFA11, TUBE1, ENSG00000223478, PKP4, NBPF19, DNPEP-AS1, CKS1B, FOXQ1, CHIC2, KCTD20, SMIM12,
TTLL1, AC015802.5, CLMN, VDAC3, KCTD18, ENSG00000275646, SIRAL1, ZNF280D, ENSG00000246889, MRPL28, TMEM51-AS1, ENSG00000256632, HDAC5, NUFIP2, MINDY2, EIF4G1, KDM1A, RBM18, DOLK, AL358115.1, MILIP, HES4, NSUN6, IL40, ENSG00000266501,
EIF3J-DT, SNORD25, HUWE1, TMEM181, ENO1-AS1, TLCD1, HSF2BP, C3, AC025262.1, PGK1, JOSD1, TTI2, SLC25A10, ENSG00000267084, MPG, FGL1, LOC101929408, SUGT1-DT, AHSG, SLC71A1, CYP1A1, AMN1-AS1, ENSG00000233975, AC124861.1, AC087239.1,
TBC1D8, NDUFAF1, LINC02068, AC005920.4, TYSND1, ENSG00000228175, ENSG00000247844, NLRC4, CHSY1, TAF10, ERN1, DNMT3A, TRNP1, WDR35-DT, ZNF76, HRH3, OSGEP, USPL1, SERPINF2, TOP1MT, ADGRF3, ENSG00000271284, GVQW3, RHOBTB2, UBALD1,
LINC02410, YIPF6, KPNA7, KMT5A, SAT1, TMEM82, AC008897.2, TOMM34, MIR4727, AC012368.1, SLC25A45, ABCB6, VARS2, SNRPA1, SLC7A6, RBM25, DIDO1, IRF2BP1, PRDM10, WEE2-AS1, TMEM14B, ALAS1, PRMT5, P2RY8, ENSG00000130703,
AKAP17A, GTPBP1, TGFBI, HRG, SC5D, MAHAC, ENSG00000261054, ENSG00000230438, COX10-DT, RAB4A-AS1, VPS51, GADD45A, RING1, AGPS-DT, TMED7-TICAM2, RNF146, EFNA3, CENPL, AC002128.2, DNAJC25-GNG10, LRRC37A3, CZIB-DT, TTPAL, CCAR2, FAHD1,
GRK5, RNU6-433P, COX4I1, ANAPC16, BFSP1, DENND10, YTHDC1, KDM8, ENSG00000230570, COMT, ANKRD17-DT, TEN1-CDK3, EIF2B5, DUSP28, DMTF1, ATF7, GAMT, RIDA, CRTC3-AS1, LINC01623, LAP3, PSMD9, MYC, COPA, IFT56,
LINC00957, KPNA4, ENSG00000253852, SMAD3, FHIP1A, DHCR7-DT, SCRT1, MINDY2-DT, TASP1, YBEY, RSAD1, UQCC6, DHRS4L2, LGALS3BP, AL161938.1, ENSG00000238150, ZNF775, NDUFS8, SSB, AC137590.2, S100PBP, C2CD4A, TOP1, SRP68, ENSG00000203441,
DPY19L1, ENSG00000220804, ITIH1, AF129075.2, MIR4437, LCMT2, ENSG00000244619, ACTR3, HNF4G, CFL1, PXT1, NAA20, CITED4, ENSG00000260498, AC016257.1, LINC02965, ENSG00000259060, REX1BD, ATP6V1B2, NFKBIA, ENSG00000264772, AC005229.4, FNTB, TMCC3, ENSG00000196826,
MRPL19, LOC100506235, EMC2, SMAD5, CAPG, ITPR1, MYORG, KDM7A-DT, HSPE1-MOB4, SNORD26, SPIN4, LDHA, ENSG00000279692, GOLGA3, FOXO1, GFM1, ARL4D, SPRY1, CDKN2C, PDK1, TSNAX-DISC1, SMIM13, LGALS8-AS1, ENSG00000124593, ZNF783,
AL353771.1, PKD1P3, ARHGEF17-AS1, CATSPERD, AC233992.3, FAM222A, ENSG00000269680, MKS1, RAET1K, ARHGEF37, ADM, NAB2, DUS2, GGA1, EIF4B, XPO5, GLS2, GOLIM4, BRF2, IPO11, KANSL1, PCMTD2, CAD, C10orf88, PSMG1,
ENSG00000223725, HSD17B7, SLX4IP, MAGI2-AS3, DCTPP1, FADS3, MIR5188, SYN3, ATG16L1, AL109945.1, FNIP2, TMTC3, GPHRB, AL596094.1, AC005696.1, MSANTD2-AS1, POLM, ALCAM, SNHG29, LTBP3, IQCB1, RRAGB, SNRNP27, LRP3, ENSG00000264070,
MAL2, MYOM3, ENSG00000279613, FCGR2A, BLCAP, BPIFB2, CUL9, ENSG00000258539, MIS18BP1, POGLUT1, ENSG00000253669, NPLOC4, FBXO34-AS1, ZNF263, LARS1, CDKL3, CHRNB2, ISY1-RAB43, ENSG00000213888, CTPS1, OIP5-AS1, ENSG00000260874, CERS6, HMGN4, CYP17A1,
SLC29A1, POLDIP3, CTSD, LSM5, TPST1, ENSG00000279988, ENSG00000230647, DGUOK, SLC9B1, KCNIP2-AS1, MARK4, ENSG00000262660, COPS7A, U2SURP-AS1, RRAS, PRXL2A, SLC38A2-AS1, SARS2, MAGOHB, DAG1, ANGEL2, MBD3, UBTD1, SLCO4A1-AS1, FBXO34,
HES1, ENSG00000228274, SAC3D1, FHOD1, GLIS2-AS1, STN1, AL033528.2, WDR62, CBFA2T2, GINS1, CLPTM1, AL359878.1, FARSB, KDM4C, SLC16A6, ZNF444, ATAD5, ITFG2, BUD23, HERC4, SERPINF1, FAAH, ALOXE3, DUSP1, RNU6-1276P,
RPL13P5, C8A, PPP2R3B, FKBP14, BCAR1, CPB2-AS1, PALB2, FRS3, SDHAP1, NUP50, UGGT1, MAPK8IP1, TM2D3, HCN3, WDR33, ENSG00000280151, POP1, UNKL-AS1, ENSG00000141979, RPL23, CUL7, CCDC71, BMS1P4, TANK, C6orf89,
PDCD7, PICALM, AKAP1, XRCC1, AC126763.1, SFXN5, RPL27, AC137834.2, THAP7, OSTC, LINC01124, VPS37A, RARS1, SNORD1C, EXOC3L1, ABCD4, KCTD16, KLF5, SCAF1, ZNF821, MKKS, NADK, ENSG00000184414, MIR3180-5, EFHB,
C1GALT1C1L, AL365356.4, STAT5A, TNFSF13, VPS33A, AC009269.5, LINC01293, ENSG00000174840, KATNAL2, CBX1, KMT2A, LOC124900275, RPL17-C18orf32, GPT, TBL1XR1, ARFRP1, ENSG00000228839, GMFB, BYSL, YIPF2, SNHG12, RPUSD4, C19orf48P, TMEM220, ENSG00000230021,
PATZ1, YIF1A, AC022509.4, LAPTM4B, EIF3H, AL356309.1, AL031848.1, SCRN2, MAT2B, ENSG00000251685, RNASE11, ENSG00000205794, ABHD17B, SUB1, DYNLRB2, ENSG00000267110, RABL2A, NEU4, SLC15A4, SF3B6, MIR1538, MRPL27, ABCC3, FBXO15, ITGB5,
SOWAHC, ODAD4, TOM1, SLC11A2, DENND6A-DT, HPCAL1, SBNO2, AP003128.1, DSP, PDE6D, MEPCE, EHD1, PHLDB3, LINC01128, WDR43, FO704657.1, LSAMP, SGO2, ZNF501, CELSR1, EEF1B2, LGR5, TJAP1, OLFM1, DNAJC2,
SSTR5, SAT1-DT, IQCN, SCAPER, TIGD6, KIAA1191, SNORD45C, SSR2, THAP5, DBP, DPP9, ZNF174, CCT7, PIGP, HNRNPK, RPP38-DT, NR0B2, CDK3, IER3IP1, MAPK13, MACROH2A2, BAZ2A, ENSG00000261420, AP3S2, ZNF747,
ZNF589, CRYGC, SORBS3, SRFBP1, SERPINA7, CILK1, ZNF684, HCG20, TSG101, TTC21B, AGTRAP, SNHG3, PFKFB4, CCNL1, ZNF721, CDH13-AS2, ELOVL1, PLD1, FBXW11, FUT8, HNRNPUL2, MIR148A, ABHD14B, RRP1B, HNRNPA2B1,
MYL11, UVRAG, MYADM, ZNF892, NDRG2, EFCAB12, RPL21P43, ZSCAN2, KLHL32, LEAP2, EIF2B1, GNB1L, PRND, AL355303.1, MTSS2, RAB11A, ENSG00000231856, ENSG00000230710, ZDHHC5, METTL2A, SNHG20, NUDT7, ZSCAN32, IFIT3, AC093512.1,
TRMT44, NRAS, TPRN, YBX1, TAB1, BIRC7, FBXL9P, SNF8, BAZ1A-AS1, ACACA, SLC45A4, KBTBD7, NXN, AL732314.6, UBE2Q1, ZNF564, IPO4, CRLS1, GCHFR, PCM1, NDUFS7, OLMALINC, SLC4A8, CLUH, NSMAF,
ATP6V0B, PRR3, TSEN15, PRH1, TRUB1, SEPTIN2, FAM86GP, ENSG00000276470, VPS16, RPL26, SLMAP, TRAPPC5, MRPL53, SRSF5, AC112220.2, C1QTNF1-AS1, SCAF8, PTGES3, SPIRE2, AC133919.2, SEPTIN10, PPP2R2A, DDX1, Z95114.4, MAPK1,
RNA5SP283, BIRC6, ZC3H18, PALM3, PHRF1, ZFP36L2, SCAMP3, ZNF232-AS1, SYT7, PRPSAP1, RPL23AP7, HSD17B12, GSR, KLHDC3, EEIG1, ARL5B, THOP1, FAM229B, LMLN, CAMK2N1, SNORD46, LTV1, PLCXD1, CLCN6, LPIN3,
COA6, SEC24A, CUTA, CALD1, NUBPL, ENSG00000272162, SDHAF1, RPF2, ZNF878, TCAF1, Y_RNA, ENSG00000275688, GAS5, ESYT2, SSBP1, TPM3P9, SRPRB, TCEAL4, AC114401.1, HNF1A, KIAA0930, RBPJ, NARF, NAA25, DPP3,
ATOX1, PTPN4, ENSG00000267740, SPG21, TMEM50A, DSP-AS1, RGS9, AC134043.2, ITPR1-DT, LINC01227, BHLHA15, HTR5A, FAM13A, CYP17A1-AS1, RTKN2, CMTR1, PRKCE, RAD9A, DNAH14, PYGB, PIP4K2C, LINC00339, UBE2R2, AIDA, RNU5E-6P,
AC026691.1, ILF3, EGR1, ZNF84-DT, ENSG00000253257, AC005786.2, EIF4A1, APRT, MIR4458HG, ABCC4, AC091965.1, PTMA, ZFAND3-DT, ZNF213-AS1, EPAS1, NFIC, ANAPC11, CX3CL1, BRWD1, EXOC3L4, GOLGA5, Z82244.2, DCLRE1A, DRC9, ACBD4,
ADAT1, TTLL5, PIF1, ENSG00000272916, PCSK9, GPR39, ATF4, OPA3, ISLR2, TARS2, ATM, HMGA1, EIF2B4, SRR, GSK3B, THADA, COPS6, DHRS12, DET1, ENSG00000257252, HSDL2, MGAT4B, RNU6-323P, MRPS31, JADE1,
LMAN1L, ENSG00000237601, CPLX2, FGF18, TXNIP, CLN6, PINX1, ISG15, SPATS2L, ZNHIT3, ENSG00000215483, GOLGA1, GCN1, SCARNA16, MAB21L4, NUDT3, CREB3, INPP5K, ZNF3, HSPE1, ERF, PCTP, RN7SL346P, PAK2, STK16,
DGLUCY, DOHH, ENSG00000237854, WASHC4
